carboxylic acid transmembrane transport
Schizosaccharomyces pombe, Gene Ontology annotations

The process in which carboxylic acid is transported across a membrane.

Identifier: GO:1905039
Parent terms: is a carboxylic acid transport; is a transmembrane transport
Child terms with annotated genes: aspartate transmembrane transport (1); pantothenate transmembrane transport (1); acetate transmembrane transport (1); proline transmembrane transport (2); tricarboxylic acid transmembrane transport (2); aldonate transmembrane transport (1); succinate transmembrane transport (1); malate transmembrane transport (2); phosphoenolpyruvate transmembrane transport (2); glutamate transmembrane import into vacuole (1); pyruvate transmembrane transport (2); malonic acid transmembrane transport (1); oxaloacetate(2-) transmembrane transport (1); 2-isopropylmalate(2-) transmembrane transport (1); L-alpha-amino acid transmembrane transport (17); asparagine transmembrane transport (3); isoleucine transmembrane transport (2); glycine import into mitochondrion (2); biotin import across plasma membrane (1); dethiobiotin import across plasma membrane (1); mitochondrial alpha-ketoglutarate transmembrane transport (1)
Aspect: biological process
Evidence codes: ISO sequence orthology

Genes annotated directly: involved in, ISO (4):
SPOM_SPAC1039.04 SPOM_SPAC11D3.18C SPOM_SPBC1683.12 tna1

Further genes annotated to more specific terms (33):
agp3, atg22, avt3, avt5, btn1, cat1, fnx1, fnx2, ght3, hem25, liz1, mae1, mce1, mpc1, mpc2, mug86, oac1, odc1, ort1, per1, pet1, pet2, pet801, pet802, put4,
SPOM_SPBC365.16, SPOM_SPBPB10D8.01, SPOM_SPCC794.06, SPOM_SPCPB1C11.03, vba2, vht1, yhm2, ymc1
